# UDP-N-acetylglucosamine 4-epimerase activity

Organism: Danio rerio
Source: Gene Ontology annotations
Aspect: molecular function
Evidence codes: IEA electronic annotation

Catalysis of the reaction: UDP-N-acetyl-D-glucosamine = UDP-N-acetyl-D-galactosamine.

Genes annotated directly (1):
- gale (UDP-galactose-4-epimerase): enables, IEA

Identifier: GO:0003974
Parent terms: is a racemase and epimerase activity, acting on carbohydrates and derivatives
